histidine ammonia-lyase activity
Macaca mulatta, Gene Ontology annotations

Catalysis of the reaction: L-histidine = trans-urocanate + NH4+.

Identifier: GO:0004397
Parent terms: is a ammonia-lyase activity
Aspect: molecular function
Evidence codes: IBA biological aspect of ancestor; IEA electronic annotation

Genes annotated directly (1):
- HAL (histidine ammonia-lyase): enables, IBA; IEA
